GO term: PRC1 complex
Species: Canis lupus familiaris
Database: Gene Ontology annotations
Description: A multiprotein complex that mediates monoubiquitination of lysine residues of histone H2A (lysine-118 in Drosophila or lysine-119 in mammals). The complex is required for stable long-term maintenance of transcriptionally repressed states and is involved in chromatin remodeling.
Identifier: GO:0035102
Synonyms: Polycomb repressive complex 1
Parent terms: is a nuclear ubiquitin ligase complex; is a PcG protein complex
Aspect: cellular component
Evidence codes: IBA biological aspect of ancestor; IEA electronic annotation; ISS sequence or structural similarity

Genes annotated directly (3):
- CBX2 (chromobox 2): part of, IEA; IBA
- PCGF6 (polycomb group ring finger 6): part of, IBA
- RING1 (ring finger protein 1): part of, ISS; IEA

Genes annotated directly: part of, IEA (4):
- CBX7 (chromobox 7)
- CBX6 (chromobox 6)
- SAMD7 (sterile alpha motif domain containing 7)
- RNF2 (ring finger protein 2)

Genes annotated directly: part of, IBA; IEA (8):
- PCGF2 (polycomb group ring finger 2)
- PHC2 (polyhomeotic homolog 2)
- CBX8 (chromobox 8)
- PHC3 (polyhomeotic homolog 3)
- PCGF1 (polycomb group ring finger 1)
- CBX4 (chromobox 4)
- BMI1 (BMI1 proto-oncogene, polycomb ring finger)
- PHC1 (polyhomeotic homolog 1)
